PMC9170563-12885 2022 9665 MOESM3 ESM.docx-0-Candidata Target Genes Of CEBPB 4 CEBPB
Homo sapiens, Enrichr library Rummagene transcription factors

Study: PMC9170563
Set type: gene sets mined from supplementary tables of open-access papers
Resource: https://rummagene.com/

Genes (201):
LARP1, DGAT1, RHOH, OR4M2B, USP2, GAS2L3, RPS6KB2, PEDS1, ZMAT5, CDPF1, TMCO4, AQP9, NDRG3, TRIM39, NPTN, HCRT, APMAP, ETF1, H3C15, CHPT1, OCIAD1, ATP13A2, SLC10A1, LILRA6, ZZZ3,
UBB, IFRD2, SERTM1, AXDND1, CAVIN1, H3C13, LILRB1, EIF2AK2, SFPQ, OR4M1, NCBP3, DLC1, NT5C3A, CCDC180, PNPT1, SMARCA5, TRAPPC4, CIZ1, MKS1, CALCA, FDXR, GCHFR, IGHMBP2, GRIPAP1, SLC31A1,
ENTPD6, LRRK1, WIPF2, HNRNPK, PEDS1-UBE2V1, TMX4, RCC1, RNF26, SRARP, AK4P3, EBF3, TIGD4, PRR13, MC1R, CNPPD1, PSMD9, GTF3C2, RUNX1, LILRB2, MMP27, P2RX3, MAN1C1, ZNHIT6, FOXF1, ABCC3,
PIGW, ALPK3, CREB3L3, RPL3, SCTR, TGM1, MTERF2, AK4, MIP, TF, KCTD5, NARS2, AGBL3, ADCY9, TRMU, PDE6H, SLC46A2, NOD2, RAB17, MED7, STAR, TBP, CYSRT1, MYO1C, CCDC97,
SSB, SNAPC2, STRIP1, MXD4, ZER1, TSLIG3A, CSNK2A2, BACE2, IL20RB, BCL2L1, HMG20B, DUSP16, MRPL55, PCDHGC4, H3C14, PHF23, RAB7B, UGP2, ITPKB, GFRA1, NINJ1, KLHDC9, FLRT3, SCARB1, BHLHE23,
VIM, EEIG1, TAFA3, COTL1, MAB21L4, MAP4K5, SZT2, TARS2, DNAH8, RASGRP2, ANK2, ELMOD3, ARHGEF37, ZNF316, CBFA2T3, LILRA1, DPAGT1, IRGM, DSN1, GADD45B, CCT4, UNC93B1, PPP1R11, YTHDF1, ACBD4,
GNAQ, PER1, GPR84, METTL21C, ATAD5, DAXX, TNIP1, RELA, CARM1, POMGNT2, CLEC12A, ACTR3, LYZ, LILRB5, NEURL4, MPZL2, GPAA1, BTN1A1, CDH15, F10, LILRA3, SNX15, TUBA1A, SPTY2D1, TMEM33,
FBXO22, COL27A1, JPH2, HSD17B8, CXCL16, VTN, CD47, WDR31, FXYD4, LILRA2, OR4M2, SEPTIN8, SECISBP2, INSIG2, TTC33, ORMDL2, SLC25A11, PRKAG1, PITPNB, TP53, CLP1, ANO6, LILRA4, CEP170, PLEKHG6,
SHQ1
